intermediate filament cytoskeleton organization (GO:0045104)
Homo sapiens, miEAA, GO Annotations indirect mature

microRNAs (435):
hsa-let-7b-5p, hsa-let-7e-5p, hsa-miR-103a-3p, hsa-miR-106a-5p, hsa-miR-106b-5p, hsa-miR-107, hsa-miR-1183, hsa-miR-1197, hsa-miR-122-5p, hsa-miR-1229-3p, hsa-miR-1236-3p, hsa-miR-1238-3p, hsa-miR-124-3p, hsa-miR-1244, hsa-miR-1247-3p, hsa-miR-1249-5p, hsa-miR-1250-3p, hsa-miR-125a-5p, hsa-miR-1264, hsa-miR-1266-5p, hsa-miR-127-5p, hsa-miR-1271-5p, hsa-miR-1277-5p, hsa-miR-1288-5p, hsa-miR-1293,
hsa-miR-1297, hsa-miR-1301-3p, hsa-miR-1304-3p, hsa-miR-1304-5p, hsa-miR-1306-5p, hsa-miR-130a-3p, hsa-miR-130a-5p, hsa-miR-130b-3p, hsa-miR-130b-5p, hsa-miR-132-3p, hsa-miR-136-5p, hsa-miR-139-3p, hsa-miR-140-5p, hsa-miR-141-3p, hsa-miR-142-3p, hsa-miR-1468-3p, hsa-miR-149-3p, hsa-miR-153-3p, hsa-miR-153-5p, hsa-miR-155-3p, hsa-miR-155-5p, hsa-miR-15b-3p, hsa-miR-16-2-3p, hsa-miR-16-5p, hsa-miR-17-5p,
hsa-miR-181a-5p, hsa-miR-181b-5p, hsa-miR-181c-5p, hsa-miR-181d-5p, hsa-miR-182-5p, hsa-miR-1827, hsa-miR-183-5p, hsa-miR-186-5p, hsa-miR-18a-5p, hsa-miR-18b-5p, hsa-miR-1908-5p, hsa-miR-1909-3p, hsa-miR-190a-3p, hsa-miR-1910-3p, hsa-miR-192-5p, hsa-miR-193b-5p, hsa-miR-195-3p, hsa-miR-197-3p, hsa-miR-199a-3p, hsa-miR-199b-3p, hsa-miR-19a-3p, hsa-miR-19b-3p, hsa-miR-200a-3p, hsa-miR-200b-3p, hsa-miR-200c-3p,
hsa-miR-203a-3p, hsa-miR-203b-5p, hsa-miR-205-3p, hsa-miR-20a-5p, hsa-miR-20b-5p, hsa-miR-21-5p, hsa-miR-215-5p, hsa-miR-217-5p, hsa-miR-218-5p, hsa-miR-222-3p, hsa-miR-224-3p, hsa-miR-224-5p, hsa-miR-23a-3p, hsa-miR-23b-3p, hsa-miR-23c, hsa-miR-2467-3p, hsa-miR-26a-5p, hsa-miR-26b-5p, hsa-miR-296-3p, hsa-miR-29a-5p, hsa-miR-301a-3p, hsa-miR-301b-3p, hsa-miR-302a-3p, hsa-miR-302b-3p, hsa-miR-302c-3p,
hsa-miR-302d-3p, hsa-miR-302e, hsa-miR-30c-1-3p, hsa-miR-30c-2-3p, hsa-miR-30d-5p, hsa-miR-3119, hsa-miR-3120-5p, hsa-miR-3121-5p, hsa-miR-3122, hsa-miR-3123, hsa-miR-3129-5p, hsa-miR-3130-3p, hsa-miR-3150b-3p, hsa-miR-3151-5p, hsa-miR-3154, hsa-miR-3160-3p, hsa-miR-3160-5p, hsa-miR-3170, hsa-miR-3173-3p, hsa-miR-3174, hsa-miR-3175, hsa-miR-3187-3p, hsa-miR-3190-3p, hsa-miR-32-5p, hsa-miR-320a-3p,
hsa-miR-320b, hsa-miR-320c, hsa-miR-320d, hsa-miR-323a-5p, hsa-miR-324-3p, hsa-miR-324-5p, hsa-miR-328-5p, hsa-miR-329-3p, hsa-miR-331-3p, hsa-miR-335-5p, hsa-miR-33a-3p, hsa-miR-33a-5p, hsa-miR-33b-3p, hsa-miR-34a-5p, hsa-miR-34b-3p, hsa-miR-34c-3p, hsa-miR-3612, hsa-miR-3613-3p, hsa-miR-362-3p, hsa-miR-3622a-3p, hsa-miR-3622b-3p, hsa-miR-363-5p, hsa-miR-3646, hsa-miR-3659, hsa-miR-3662,
hsa-miR-3663-5p, hsa-miR-3664-3p, hsa-miR-3666, hsa-miR-3672, hsa-miR-3678-3p, hsa-miR-3688-5p, hsa-miR-3689d, hsa-miR-3691-3p, hsa-miR-370-3p, hsa-miR-3714, hsa-miR-371a-3p, hsa-miR-371a-5p, hsa-miR-371b-3p, hsa-miR-371b-5p, hsa-miR-372-3p, hsa-miR-372-5p, hsa-miR-373-3p, hsa-miR-373-5p, hsa-miR-376a-5p, hsa-miR-377-3p, hsa-miR-377-5p, hsa-miR-382-5p, hsa-miR-3913-5p, hsa-miR-3915, hsa-miR-3919,
hsa-miR-3928-3p, hsa-miR-3937, hsa-miR-3941, hsa-miR-3942-3p, hsa-miR-3977, hsa-miR-3978, hsa-miR-409-3p, hsa-miR-412-3p, hsa-miR-421, hsa-miR-423-5p, hsa-miR-4257, hsa-miR-4262, hsa-miR-4272, hsa-miR-4289, hsa-miR-429, hsa-miR-4295, hsa-miR-432-5p, hsa-miR-433-3p, hsa-miR-4418, hsa-miR-4429, hsa-miR-4433a-3p, hsa-miR-4433b-3p, hsa-miR-4434, hsa-miR-4435, hsa-miR-4436b-5p,
hsa-miR-4442, hsa-miR-4443, hsa-miR-4447, hsa-miR-4460, hsa-miR-4465, hsa-miR-4470, hsa-miR-4472, hsa-miR-4475, hsa-miR-4483, hsa-miR-4487, hsa-miR-450a-1-3p, hsa-miR-4514, hsa-miR-4516, hsa-miR-4518, hsa-miR-4528, hsa-miR-4529-5p, hsa-miR-4533, hsa-miR-4537, hsa-miR-454-3p, hsa-miR-4540, hsa-miR-455-3p, hsa-miR-4635, hsa-miR-4639-3p, hsa-miR-4639-5p, hsa-miR-4651,
hsa-miR-4658, hsa-miR-4662a-3p, hsa-miR-4662a-5p, hsa-miR-4671-3p, hsa-miR-4692, hsa-miR-4701-5p, hsa-miR-4705, hsa-miR-4709-5p, hsa-miR-4716-5p, hsa-miR-4723-5p, hsa-miR-4728-5p, hsa-miR-4735-3p, hsa-miR-4747-5p, hsa-miR-4753-3p, hsa-miR-4755-3p, hsa-miR-4756-3p, hsa-miR-4760-5p, hsa-miR-4761-5p, hsa-miR-4768-3p, hsa-miR-4768-5p, hsa-miR-4778-3p, hsa-miR-4781-3p, hsa-miR-4784, hsa-miR-4786-3p, hsa-miR-4786-5p,
hsa-miR-4789-3p, hsa-miR-4789-5p, hsa-miR-4799-5p, hsa-miR-483-5p, hsa-miR-484, hsa-miR-485-3p, hsa-miR-488-3p, hsa-miR-491-5p, hsa-miR-5000-5p, hsa-miR-5002-5p, hsa-miR-500a-3p, hsa-miR-5011-5p, hsa-miR-5047, hsa-miR-505-3p, hsa-miR-509-3-5p, hsa-miR-509-5p, hsa-miR-515-3p, hsa-miR-518a-5p, hsa-miR-5196-5p, hsa-miR-5197-3p, hsa-miR-519a-3p, hsa-miR-519b-3p, hsa-miR-519c-3p, hsa-miR-519d-3p, hsa-miR-519e-3p,
hsa-miR-520a-3p, hsa-miR-520b-3p, hsa-miR-520c-3p, hsa-miR-520d-3p, hsa-miR-520e-3p, hsa-miR-522-3p, hsa-miR-526b-3p, hsa-miR-527, hsa-miR-539-3p, hsa-miR-544a, hsa-miR-545-3p, hsa-miR-548aa, hsa-miR-548ac, hsa-miR-548ap-3p, hsa-miR-548az-5p, hsa-miR-548bb-3p, hsa-miR-548d-3p, hsa-miR-548e-5p, hsa-miR-548h-3p, hsa-miR-548l, hsa-miR-548n, hsa-miR-548p, hsa-miR-548s, hsa-miR-548t-3p, hsa-miR-548t-5p,
hsa-miR-548z, hsa-miR-553, hsa-miR-5579-5p, hsa-miR-558, hsa-miR-5580-3p, hsa-miR-5582-5p, hsa-miR-561-5p, hsa-miR-5692a, hsa-miR-5694, hsa-miR-5696, hsa-miR-5698, hsa-miR-5703, hsa-miR-574-5p, hsa-miR-579-3p, hsa-miR-588, hsa-miR-603, hsa-miR-6072, hsa-miR-6073, hsa-miR-6077, hsa-miR-6079, hsa-miR-608, hsa-miR-6080, hsa-miR-6086, hsa-miR-6131, hsa-miR-6134,
hsa-miR-615-3p, hsa-miR-616-5p, hsa-miR-627-3p, hsa-miR-642a-3p, hsa-miR-642b-3p, hsa-miR-6499-3p, hsa-miR-650, hsa-miR-6509-3p, hsa-miR-6511a-5p, hsa-miR-6512-5p, hsa-miR-6513-5p, hsa-miR-6515-3p, hsa-miR-6516-5p, hsa-miR-652-3p, hsa-miR-663a, hsa-miR-664b-3p, hsa-miR-670-3p, hsa-miR-6718-5p, hsa-miR-6722-3p, hsa-miR-6740-3p, hsa-miR-6741-5p, hsa-miR-6742-5p, hsa-miR-6745, hsa-miR-6752-5p, hsa-miR-6765-3p,
hsa-miR-6768-5p, hsa-miR-6770-5p, hsa-miR-6782-5p, hsa-miR-6785-5p, hsa-miR-6787-5p, hsa-miR-6788-5p, hsa-miR-6790-5p, hsa-miR-6794-3p, hsa-miR-6795-5p, hsa-miR-6796-5p, hsa-miR-6797-5p, hsa-miR-6799-5p, hsa-miR-6804-3p, hsa-miR-6804-5p, hsa-miR-6807-3p, hsa-miR-6807-5p, hsa-miR-6808-5p, hsa-miR-6809-3p, hsa-miR-6819-3p, hsa-miR-6825-5p, hsa-miR-6833-3p, hsa-miR-6835-3p, hsa-miR-6838-3p, hsa-miR-6842-5p, hsa-miR-6843-3p,
hsa-miR-6845-3p, hsa-miR-6847-5p, hsa-miR-6848-3p, hsa-miR-6851-5p, hsa-miR-6853-3p, hsa-miR-6854-5p, hsa-miR-6855-5p, hsa-miR-6864-3p, hsa-miR-6870-5p, hsa-miR-6873-3p, hsa-miR-6875-3p, hsa-miR-6877-3p, hsa-miR-6880-5p, hsa-miR-6882-3p, hsa-miR-6883-5p, hsa-miR-6885-5p, hsa-miR-6887-5p, hsa-miR-6888-3p, hsa-miR-6890-5p, hsa-miR-6891-3p, hsa-miR-6891-5p, hsa-miR-6892-5p, hsa-miR-6893-3p, hsa-miR-6893-5p, hsa-miR-7-5p,
hsa-miR-7106-5p, hsa-miR-7109-5p, hsa-miR-7110-5p, hsa-miR-7111-5p, hsa-miR-7150, hsa-miR-7154-5p, hsa-miR-7156-3p, hsa-miR-7159-3p, hsa-miR-7159-5p, hsa-miR-7160-3p, hsa-miR-7162-3p, hsa-miR-765, hsa-miR-769-3p, hsa-miR-769-5p, hsa-miR-7706, hsa-miR-7843-3p, hsa-miR-7847-3p, hsa-miR-8061, hsa-miR-8063, hsa-miR-8081, hsa-miR-8485, hsa-miR-873-3p, hsa-miR-875-3p, hsa-miR-877-3p, hsa-miR-885-5p,
hsa-miR-887-5p, hsa-miR-9-5p, hsa-miR-921, hsa-miR-92a-3p, hsa-miR-93-5p, hsa-miR-935, hsa-miR-940, hsa-miR-942-5p, hsa-miR-9500, hsa-miR-96-5p
